Gene list: G alpha (q) signalling events
Species: Homo sapiens
Database: Harmonizome dataset Reactome Pathways 2014
Link: http://www.reactome.org/PathwayBrowser/#/R-HSA-416476
Set type: pathway

Genes (188):
ADRA1A, ADRA1B, ADRA1D, AGT, AGTR1, ANXA1, APP, ARHGEF25, AVP, AVPR1A, AVPR1B, BDKRB1, BDKRB2, BRS3, CASR, CCK, CCKAR, CCKBR, CCL23, CHRM1, CHRM3, CHRM5, CYSLTR1, CYSLTR2, DAGLA,
DAGLB, DGKA, DGKB, DGKD, DGKE, DGKG, DGKH, DGKI, DGKK, DGKQ, DGKZ, EDN1, EDN2, EDN3, EDNRA, EDNRB, F2, F2R, F2RL1, F2RL2, F2RL3, FFAR1, FFAR2, FFAR3, FPR2,
GAST, GCG, GCGR, GHRL, GHSR, GNA11, GNA14, GNA15, GNAQ, GNB1, GNB2, GNB3, GNB4, GNB5, GNG10, GNG11, GNG12, GNG13, GNG2, GNG3, GNG4, GNG5, GNG7, GNG8, GNGT1,
GNGT2, GNRH1, GNRH2, GNRHR, GNRHR2, GPR132, GPR17, GPR4, GPR65, GPR68, GPRC6A, GRK2, GRK5, GRM1, GRM5, GRP, GRPR, HCRT, HCRTR1, HCRTR2, HRH1, HTR2A, HTR2B, HTR2C, ITPR1,
ITPR2, ITPR3, KALRN, KISS1, KISS1R, KNG1, LPAR1, LPAR2, LPAR3, LPAR4, LPAR5, LPAR6, LTB4R, LTB4R2, MCHR1, MCHR2, MGLL, MLN, MLNR, NMB, NMBR, NMS, NMU, NMUR1, NMUR2,
NPFF, NPFFR1, NPFFR2, NPS, NPSR1, NTS, NTSR1, NTSR2, OPN4, OXT, OXTR, P2RY1, P2RY10, P2RY11, P2RY2, P2RY6, PIK3CA, PIK3R1, PIK3R2, PIK3R3, PLCB1, PLCB2, PLCB3, PLCB4, PMCH,
PRKCD, PRKCE, PRKCH, PRKCQ, PROK1, PROK2, PROKR1, PROKR2, PTAFR, PTGER1, PTGFR, QRFP, QRFPR, RASGRP1, RASGRP2, RGS18, RGS19, RGS2, RGS21, SAA1, TAC1, TAC3, TACR1, TACR2, TACR3,
TBXA2R, TRH, TRHR, TRIO, TRPC3, TRPC6, TRPC7, UTS2, UTS2B, UTS2R, XCL1, XCL2, XCR1
